Organism: Rattus norvegicus
Source: Rat Genome Database disease ontology annotations
Evidence codes: IEP expression pattern; ISO sequence orthology

Genes annotated directly (3):
- Cfh (complement factor H): susceptibility, ISO PMID:23497844
- Ifng (interferon gamma): IEP PMID:9797675
- Il10 (interleukin 10): ISO PMID:21357402

Further genes annotated to more specific terms (85):
Abcb1a, Ace, Adipoq, Ahr, Akr1b1, Apoa1, Apob, C3, Cat, Ccl2, Ccl3, Ccl5, Ccr1, Ccr2, Ccr5, Cd40lg, Cd59b, Cdk6, Cfb, Clec2m, Col2a1, Cpb2, Crp, Ctla4, Cyp1a1,
Dhcr7, Edn1, Erap1, Fas, Fcgr3a, Fut2, Hmox1, Icam1, Ikbkg, Il17a, Il18, Il18r1, Il1a, Il1b, Il1rn, Il2, Il21r, Il23r, Il4, Il6, Irf8, Itga2, Itgal, Itgam, Itgb2,
Mbl2, Mefv, Mir155, Mmp2, Mmp9, Nat2, Nlrp3, Nod2, Nos2, Nos3, Pon1, Proz, Pstpip1, Ptpn22, RT1-Bb, RT1-CE13, RT1-Db1, RT1-M5, Serpine1, Serpinf1, Slc11a1, Sod1, Stat3, Stat4, Tgfb1,
Thbd, Tlr2, Tlr3, Tlr4, Tnf, Tnfrsf1a, Vdr, Vegfa, Vim, Vwf

Disease: panuveitis
An uveitis that is characterized by inflammation of all layers of the uvea (middle layer) of the eye, which includes the iris, ciliary body, and choroid.
Identifier: DOID:12030
Synonyms: diffuse uveitis
Parent terms: is a uveitis
Child terms with annotated genes: sympathetic ophthalmia (1); posterior uveitis (10); anterior uveitis (85)
